Golgi reassembly
Canis lupus familiaris, Gene Ontology annotations

The reformation of the Golgi following its breakdown and partitioning contributing to Golgi inheritance.

Identifier: GO:0090168
Synonyms: Golgi apparatus reassembly
Parent terms: is a Golgi organization; is a cellular component assembly; part of Golgi inheritance
Aspect: biological process
Evidence codes: IBA biological aspect of ancestor; IEA electronic annotation

Genes annotated directly (3):
- PDCD10 (programmed cell death 10): involved in, IBA; IEA
- STK25 (serine/threonine kinase 25): involved in, IEA
- VCPIP1 (valosin containing protein interacting protein 1): involved in, IEA
